Organism: Homo sapiens
Source: Enrichr library Rare Diseases GeneRIF Gene Lists
Set type: genes associated with a disease
Resource: https://www.ncbi.nlm.nih.gov/gene/about-generif

Genes (22):
ABCB1, CCN2, CHGA, CHGB, HLA-DRB1, HLA-T, IL2RA, IL37, IL6, LYZ, MAGI1, MMP9, NOD2, NR1I2, OSCAR, PTEN, PTGER4, SCG2, STAT3, TNF, TRA, TRG

Set: Collagenous colitis
